Disease: Sertoli-Leydig cell tumor
Species: Rattus norvegicus
Database: Alliance of Genome Resources disease annotations
Description: A sex cord-gonadal stromal tumor characterized by variable proportions of Sertoli cells, Leydig cells, primitive gonadal stroma and/or heterologous elements located in the ovaries and testicles.
Identifier: DOID:2997
Synonyms: androblastoma; Androblastomas; Arrhenoblastoma; Sertoli-Leydig cell tumors
Parent terms: is a sex cord-gonadal stromal tumor
Evidence codes: IEA electronic annotation

Associated genes (1):
- Inha (inhibin subunit alpha): marker via orthology, IEA based on INHA (Hsa)
